# Pseudophakia

Organism: Homo sapiens
Source: Human Phenotype Ontology gene annotations

The term pseudophakia refers to having an artificial lens implanted after the natural eye lens has been removed. During cataract surgery the natural cloudy lens is replaced by an pseudophakia intraocular lens (IOL).

Genes with this phenotype in their diseases (3):
- FSD1L (fibronectin type III and SPRY domain containing 1 like): Retinitis pigmentosa 109 (OMIM:621656, 3/3)
- UBAP1L (ubiquitin associated protein 1 like): Zeitz-Han retinal dystrophy (OMIM:621558, 1/1)
- TMEM216 (transmembrane protein 216): retinitis pigmentosa 98 (OMIM:620996, 2/2)

Identifier: HP:0500081
Parent terms: is a Abnormal lens morphology
